# decreased circulating potassium level

Organism: Rattus norvegicus
Source: Rat Genome Database, Mammalian Phenotype annotations

less than the normal concentration in the blood of this alkaline metallic element, the most abundant intracellular ion; anomalies in the extracellular (circulating) concentration have important implications for the function of excitable tissues, such as nerve and muscle

Genes whose perturbation gives this phenotype (2):
- Kcnj16 (potassium inwardly-rectifying channel, subfamily J, member 16): PMID:30605394
- Lrrk2 (leucine-rich repeat kinase 2): PMID:23799078

Identifier: MP:0005628
Synonyms: decreased blood potassium level; reduced circulating potassium level
Parent terms: is a abnormal circulating potassium level; is a decreased circulating mineral level
Child terms with annotated genes: hypokalemia (1)
